Organism: Homo sapiens
Source: Harmonizome dataset HPO Gene-Disease Associations
Set type: phenotype
Association: gene-phenotype associations by mapping disease genes to disease phenotypes
Measurement: association by data aggregation

Genes (9):
- APOB (apolipoprotein B)
- APC (APC regulator of Wnt signaling pathway)
- KRT17 (keratin 17)
- TTPA (alpha tocopherol transfer protein)
- CYP27A1 (cytochrome P450 family 27 subfamily A member 1)
- LPL (lipoprotein lipase)
- CEP57 (centrosomal protein 57)
- EPHX2 (epoxide hydrolase 2)
- LDLR (low density lipoprotein receptor)

Set: epidermoid cyst
The presence of one or more cysts of the skin. (Human Phenotype Ontology, HP_0200040)
Link: http://compbio.charite.de/hpoweb/showterm?id=HP:0200040
